Organism: Caenorhabditis elegans
Source: Alliance of Genome Resources disease annotations
Evidence codes: IEA electronic annotation

Associated genes (2):
- ced-10 (Ras-related protein ced-10): implicated via orthology, IEA based on Rac1 (Dme)
- rac-2 (Ras-related protein rac-2): implicated via orthology, IEA based on RAC1 (Hsa), Rac1 (Dme)

Disease: autosomal dominant intellectual developmental disorder 48
An autosomal dominant intellectual developmental disorder that has material basis in heterozygous mutation in the RAC1 gene on chromosome 7p22.
Identifier: DOID:0080235
Synonyms: autosomal dominant mental retardation 48; INTELLECTUAL DISABILITY, AUTOSOMAL DOMINANT 48; MRD48; RAC1-RELATED CONDITION
Parent terms: is a autosomal dominant intellectual developmental disorder
